gga-miR-1458
Gallus gallus, miRDB v6.0

Method: targets predicted by MirTarget, scored from 50 to 100; a score above 80 is most likely real

Predicted targets, score 80 to 90 (52):
- RPS6KB1 (ribosomal protein S6 kinase B1)
- AMPH (amphiphysin)
- LSM14A (LSM14A, mRNA processing body assembly factor)
- ZNF367 (zinc finger protein 367)
- ADSS1 (adenylosuccinate synthase 1)
- SNAP91 (synaptosome associated protein 91)
- MRGPRH (MAS-related GPR, member H)
- EGFR (epidermal growth factor receptor)
- ANK3 (ankyrin 3)
- ATG7 (autophagy related 7)
- ELL2 (elongation factor for RNA polymerase II 2)
- DDX49 (DEAD-box helicase 49)
- TGFB2 (transforming growth factor beta 2)
- KBTBD3 (kelch repeat and BTB domain containing 3)
- CLSTN2 (calsyntenin 2)
- PHYHIPL (phytanoyl-CoA 2-hydroxylase interacting protein like)
- HOOK3 (hook microtubule tethering protein 3)
- TMEM230 (transmembrane protein 230)
- NCOA6 (nuclear receptor coactivator 6)
- ANKRD6 (ankyrin repeat domain 6)
- HHLA2 (HHLA2 member of B7 family)
- CHDH (choline dehydrogenase)
- CADM1 (cell adhesion molecule 1)
- MYLK2 (myosin light chain kinase 2)
- SCRN1 (secernin 1)
- LOC424748 (coagulation factor IX-like)
- MIB1 (mindbomb E3 ubiquitin protein ligase 1)
- DCLK1 (doublecortin like kinase 1)
- TASLL2 (TLR adaptor interacting with endolysosomal SLC15A4 like 2)
- KIF3B (kinesin family member 3B)
- DHRS3 (dehydrogenase/reductase 3)
- PPP6R2 (protein phosphatase 6, regulatory subunit 2)
- GOT2 (glutamic-oxaloacetic transaminase 2)
- KCNQ1 (potassium voltage-gated channel subfamily Q member 1)
- LOC101747500 (granulocyte-macrophage colony-stimulating factor receptor subunit alpha-like)
- TACR3 (tachykinin receptor 3)
- SCN1A (sodium voltage-gated channel alpha subunit 1)
- CDC42BPA (CDC42 binding protein kinase alpha)
- MTO1 (mitochondrial tRNA translation optimization 1)
- CECR1 (cat eye syndrome chromosome region, candidate 1)
- HOMER1 (homer scaffolding protein 1)
- ELK4 (ELK4, ETS transcription factor)
- KALRN (kalirin RhoGEF kinase)
- PRKX (protein kinase cAMP-dependent catalytic subunit PRKX)
- PIK3C2A (phosphatidylinositol-4-phosphate 3-kinase catalytic subunit type 2 alpha)
- CA2 (carbonic anhydrase 2)
- RAB39B (RAB39B, member RAS oncogene family)
- DDX3X (DEAD-box helicase 3X)
- RAPGEF5 (Rap guanine nucleotide exchange factor 5)
- SMURF2 (SMAD specific E3 ubiquitin protein ligase 2)
- MPPED1 (metallophosphoesterase domain containing 1)
- MAP3K13 (mitogen-activated protein kinase kinase kinase 13)

Predicted targets, score 90 to 100 (26):
ACADSB, BMP10, MAP4K3, DKK2, ANKRA2, LMX1A, EPB41L1, CTDSPL2, CLCN4, STXBP5, DST, OPA1, CHST4, SCN2A, TMEM182, SEH1L, PAX9, RB1CC1, SLC4A3, NHSL3, COL8A2, PEX11A, ARHGAP5, VSTM4, HSPB11,
CLEC19A

Transcript models since retired from RefSeq, score 80 or more (56):
XM_015284642, XM_015284699, XM_015283514, XM_015287980, XM_015286630, XM_015291398, XM_015277286, XM_015284647, XM_004934965, XM_015292114, XM_015296394, XM_015284649, XM_015284639, XM_425837, XM_015292715, XM_015284651, XM_015283515, XM_015295542, XM_015292274, XM_015284655, XM_015297479, XM_015277735, XM_015283512, XM_015283520, XM_015275786,
XM_015284652, XM_004941408, XM_015291396, XM_015296236, XM_015286680, XM_015287963, XM_015284654, XM_015283509, XM_015284660, XM_015284661, XM_015284650, XM_015298224, XM_015292115, XM_015296227, XM_015284641, XM_015283508, XM_015283511, XM_015284640, XM_015284645, XM_015296226, XM_015291093, XM_004949382, XM_015287355, XM_015284644, XM_015284656,
XM_015276578, XM_015284653, XM_015284658, XM_015284643, XM_015284659, XM_015283510
